Organism: Candida dubliniensis CD36
Source: Gene Ontology annotations
Aspect: molecular function
Evidence codes: IEA electronic annotation

Genes annotated directly (1):
- HAT1: enables, IEA

GO term: histone H4K8 acetyltransferase activity
Catalysis of the reaction: acetyl-CoA + histone H4 L-lysine (position 8) = CoA + histone H4 N6-acetyl-L-lysine (position 8).
Identifier: GO:0043996
Synonyms: histone acetylase activity (H4-K8 specific); histone acetyltransferase activity (H4-K8 specific); histone lysine N-acetyltransferase activity (H4-K8 specific)
Parent terms: is a histone H4 acetyltransferase activity
